Fleck corneal dystrophy
Homo sapiens, Enrichr library Jensen DISEASES

Set type: genes associated with a disease
Resource: http://diseases.jensenlab.org/

Genes (9):
PIKFYVE, ZFYVE1, PTPRG, LOXHD1, OR1J2, KHDRBS3, AKT3, TSC1, LRP12
